# pure red-cell aplasia

Organism: Homo sapiens
Source: DISEASES (Jensen lab), knowledge channel; confidence from 1 to 5

A congenital hypoplastic anemia that is characterized by a normocytic normochromic anemia with severe reticulocytopenia and marked reduction or absence of erythroid precursors from the bone marrow.

Genes annotated directly: confidence 4, UniProtKB-KW (4):
RPS15A, RPL18, RPL35, HEATR3

Genes annotated directly: confidence 5, MedlinePlus (5):
- GATA1 (GATA binding protein 1)
- RPL31 (ribosomal protein L31)
- RPL36 (ribosomal protein L36)
- RPS15 (ribosomal protein S15)
- RPS27A (ribosomal protein S27a)

Genes annotated directly: confidence 5, MedlinePlus | confidence 4, UniProtKB-KW (16):
RPS7 RPL35A RPS19 RPL5 RPL15 RPS24 TSR2 RPL26 RPL11 RPL27 RPS28 RPS29 RPS27 RPS26 RPS17 RPS10

Identifier: DOID:1340
Synonyms: erythrocyte aplasia; erythrocyte aplasias; primary red cell aplasia; red cell hypoplasia
Parent terms: is a congenital hypoplastic anemia
Child terms with annotated genes: Diamond-Blackfan anemia (25)
